glutamate-tRNA ligase activity
Rattus norvegicus, Gene Ontology annotations

Catalysis of the reaction: ATP + L-glutamate + tRNA(Glu) = AMP + diphosphate + L-glutamyl-tRNA(Glu).

Identifier: GO:0004818
Synonyms: glutamyl-tRNA synthetase activity
Parent terms: is a aminoacyl-tRNA ligase activity
Aspect: molecular function
Evidence codes: IBA biological aspect of ancestor; IEA electronic annotation; ISO sequence orthology

Genes annotated directly (3):
- Gga2 (golgi associated, gamma adaptin ear containing, ARF binding protein 2): enables, IEA; IBA
- Eprs1 (glutamyl-prolyl-tRNA synthetase 1): enables, IEA; ISO
- Ears2l1 (glutamyl-tRNA synthetase 2-like 1): enables, IEA; IBA
